Organism: Mus musculus
Source: Alliance of Genome Resources curated wild-type expression
Aspect: anatomical structure

Genes expressed here (59):
- Stra6 (stimulated by retinoic acid gene 6): (TS21, RNA in situ) PMID:8792610
- Zbtb18 (zinc finger and BTB domain containing 18): (TS21, RNA in situ) PMID:20059953
- Cdh15 (cadherin 15): (TS21, RNA in situ) PMID:9675053
- Boc (BOC cell adhesion associated, oncogene regulated): (TS21, RNA in situ) PMID:11891987
- Amer1 (APC membrane recruitment 1): (TS22, RNA in situ) PMID:20503382
- Il17b (interleukin 17B): (TS23, immunohistochemistry) PMID:15596145
- Slc40a1 (solute carrier family 40 (iron-regulated transporter), member 1): (TS21, RNA in situ) PMID:20589901
- Ankrd2 (ankyrin repeat domain 2): (TS21, RNA in situ) PMID:20589901
- Acta2 (actin alpha 2, smooth muscle, aorta): (TS22, immunohistochemistry) PMID:35645295
- Crlf1 (cytokine receptor-like factor 1): (TS22, RNA in situ) PMID:15683542
- Egr1 (early growth response 1): (TS22, RNA in situ) PMID:2351070
- Eno3 (enolase 3, beta muscle): (TS21, immunohistochemistry) PMID:1525038; (TS21, RNA in situ) PMID:1525038
- Tppp3 (tubulin polymerization-promoting protein family member 3): (TS24, RNA in situ) PMID:19235716; (TS22, RNA in situ) PMID:19235716; 1 more
- Rara (retinoic acid receptor, alpha): (TS22, RNA in situ) PMID:2556642
- Spry2 (sprouty RTK signaling antagonist 2): (TS22, RNA in situ) PMID:19384958
- Dnm3 (dynamin 3): (TS28, RT-PCR) PMID:15885504
- Dll1 (delta like canonical Notch ligand 1): (TS25, knock-in reporter) PMID:10473134
- Mymk (myomaker, myoblast fusion factor): (TS25, knock-in reporter) PMID:23868259; (TS23, knock-in reporter) PMID:23868259
- Hoxa13 (homeobox A13): (TS22, knock-in reporter) PMID:20034107; (TS22, RNA in situ) PMID:20034107
- Myod1 (myogenic differentiation 1): (TS21, immunohistochemistry) PMID:16007210; (TS28, northern) PMID:11969267
- Fgfr4 (fibroblast growth factor receptor 4): (TS24, RNA in situ) PMID:15963767; (TS22, RNA in situ) PMID:15963767
- Esrra (estrogen related receptor, alpha): (TS25, RNA in situ) PMID:9256346
- Itga4 (integrin alpha 4): (TS22, immunohistochemistry) PMID:15739233
- Nes (nestin): (TS26, immunohistochemistry) PMID:9084133
- Cdh11 (cadherin 11): (TS21, RNA in situ) PMID:9675053
- Igf1 (insulin-like growth factor 1): (TS22, RNA in situ) PMID:17229811
- Eya1 (EYA transcriptional coactivator and phosphatase 1): (TS21, RNA in situ) PMID:20589901
- Prox1 (prospero homeobox 1): (TS22, RNA in situ) PMID:7908825
- Myf5 (myogenic factor 5): (TS25, knock-in reporter) PMID:9486801; (TS28, knock-in reporter) PMID:9486801; 1 more
- Penk (preproenkephalin): (TS21, RNA in situ) PMID:20589901
- Clcf1 (cardiotrophin-like cytokine factor 1): (TS22, RNA in situ) PMID:15683542; (TS24, RNA in situ) PMID:15683542
- Atp1a2 (ATPase, Na+/K+ transporting, alpha 2 polypeptide): (TS23, RNA in situ) PMID:21267068
- Fn1 (fibronectin 1): (TS22, immunohistochemistry) PMID:15739233
- Actc1 (actin, alpha, cardiac muscle 1): (TS21, RNA in situ) PMID:7684245
- Neo1 (neogenin): (TS22, immunohistochemistry) PMID:16552762
- Plp1 (proteolipid protein (myelin) 1): (TS21, immunohistochemistry) PMID:15139298
- Pitx2 (paired-like homeodomain transcription factor 2): (TS22, knock-in reporter) PMID:17166778; (TS28, knock-in reporter) PMID:17166778; 1 more
- Nfkbib (nuclear factor of kappa light polypeptide gene enhancer in B cells inhibitor, beta): (TS21, immunohistochemistry) PMID:15923614
- Col5a2 (collagen, type V, alpha 2): (TS24, RNA in situ) PMID:1297453
- Myf6 (myogenic factor 6): (TS21, immunohistochemistry) PMID:16007210
- Musk (muscle, skeletal, receptor tyrosine kinase): (TS22, RNA in situ) PMID:7624144
- Gdnf (glial cell line derived neurotrophic factor): (TS23, RNA in situ) PMID:8854889
- Chodl (chondrolectin): (TS27, immunohistochemistry) PMID:12711387; (TS21, immunohistochemistry) PMID:12711387; 1 more
- Reck (reversion-inducing-cysteine-rich protein with kazal motifs): (TS21, immunohistochemistry) PMID:16007210
- Dnm3os (dynamin 3, opposite strand): (TS28, RT-PCR) PMID:15885504
- Cdon (cell adhesion associated, oncogene regulated): (TS23, RNA in situ) PMID:10974670
- Sema6a (sema domain, transmembrane domain (TM), and cytoplasmic domain, (semaphorin) 6A): (TS21, RNA in situ) PMID:9204478; (TS24, RNA in situ) PMID:9204478
- Rxrg (retinoid X receptor gamma): (TS22, RNA in situ) PMID:8199055
- Lbx1 (ladybird homeobox 1): (TS21, RNA in situ) PMID:8645601
- Cdh4 (cadherin 4): (TS23, immunohistochemistry) PMID:9224674; (TS25, immunohistochemistry) PMID:9224674
- Wif1 (Wnt inhibitory factor 1): (TS23, RNA in situ) PMID:19185060
- Des (desmin): (TS23, immunohistochemistry) PMID:23868259; (TS23, immunohistochemistry) PMID:9224674; 3 more
- Kat5 (K(lysine) acetyltransferase 5): (TS23, immunohistochemistry) PMID:18390577
- Wnt9a (WNT family member 9A): (TS23, RNA in situ) PMID:19185060
- Flnc (filamin C, gamma): (TS24, RNA in situ) PMID:10679933
- Egr3 (early growth response 3): (TS25, immunohistochemistry) PMID:12741988
- Spry1 (sprouty RTK signaling antagonist 1): (TS22, RNA in situ) PMID:19384958
- Synm (synemin, intermediate filament protein): (TS25, immunohistochemistry) PMID:15265691; (TS27, immunohistochemistry) PMID:15265691; 2 more
- Hacd1 (3-hydroxyacyl-CoA dehydratase 1): (TS21, RNA in situ) PMID:10644438

Further genes annotated to more specific terms (135):
- 2310045N14Rik (RIKEN cDNA 2310045N14 gene)
- Adamts10 (ADAM metallopeptidase with thrombospondin type 1 motif 10)
- Adamtsl2 (ADAMTS-like 2)
- Adarb2 (adenosine deaminase, RNA-specific, B2)
- Ahsg (alpha-2-HS-glycoprotein)
- Ankk1 (ankyrin repeat and kinase domain containing 1)
- Ankrd1 (ankyrin repeat domain 1)
- Ano5 (anoctamin 5)
- Arf6 (ARF GTPase 6)
- Arhgap39 (Rho GTPase activating protein 39)
- Arpp21 (cyclic AMP-regulated phosphoprotein, 21)
- Art1 (ADP-ribosyltransferase 1)
- B3galt2 (UDP-Gal:betaGlcNAc beta 1,3-galactosyltransferase, polypeptide 2)
- Bex2 (brain expressed X-linked 2)
- Bin1 (bridging integrator 1)
- Ca3 (carbonic anhydrase 3)
- Cacnb1 (calcium channel, voltage-dependent, beta 1 subunit)
- Capn6 (calpain 6)
- Card6 (caspase recruitment domain family, member 6)
- Ccz1 (CCZ1 vacuolar protein trafficking and biogenesis associated)
- Cd82 (CD82 antigen)
- Cdh1 (cadherin 1)
- Cfl2 (cofilin 2, muscle)
- Chrnb1 (cholinergic receptor nicotinic beta 1 subunit)
- Cited1 (Cbp/p300-interacting transactivator with Glu/Asp-rich carboxy-terminal domain 1)
- Ckm (creatine kinase, muscle)
- Col25a1 (collagen, type XXV, alpha 1)
- Col6a1 (collagen, type VI, alpha 1)
- Col6a2 (collagen, type VI, alpha 2)
- Col6a3 (collagen, type VI, alpha 3)
- Csrp3 (cysteine and glycine-rich protein 3)
- Dcx (doublecortin)
- Dmd (dystrophin, muscular dystrophy)
- Dync1i1 (dynein cytoplasmic 1 intermediate chain 1)
- Erbb3 (erb-b2 receptor tyrosine kinase 3)
- Exo1 (exonuclease 1)
- Fam110d (family with sequence similarity 110, member D)
- Fgfrl1 (fibroblast growth factor receptor-like 1)
- Fst (follistatin)
- Gfy (golgi-associated olfactory signaling regulator)
- Gjd4 (gap junction protein, delta 4)
- Hbs1l (Hbs1-like (S. cerevisiae))
- Hdac5 (histone deacetylase 5)
- Hipk3 (homeodomain interacting protein kinase 3)
- Hoxa7 (homeobox A7)
- Hs6st1 (heparan sulfate 6-O-sulfotransferase 1)
- Hspb2 (heat shock protein family B (small) member 2)
- Hspb3 (heat shock protein family B (small) member 3)
- Igdcc4 (immunoglobulin superfamily, DCC subclass, member 4)
- Iqsec1 (IQ motif and Sec7 domain 1)
- Itga7 (integrin alpha 7)
- Itgb1bp2 (integrin beta 1 binding protein 2)
- Kif1b (kinesin family member 1B)
- Klhl13 (kelch-like 13)
- Klhl31 (kelch-like 31)
- Klhl40 (kelch-like 40)
- Lmod3 (leiomodin 3 (fetal))
- Lpar4 (lysophosphatidic acid receptor 4)
- Lpl (lipoprotein lipase)
- Macf1 (microtubule-actin crosslinking factor 1)
- Mcu (mitochondrial calcium uniporter)
- Mef2c (myocyte enhancer factor 2C)
- Meox2 (mesenchyme homeobox 2)
- Met (met proto-oncogene, receptor tyrosine kinase)
- Mirg (miRNA containing gene)
- Mki67 (antigen identified by monoclonal antibody Ki 67)
- Mmp17 (matrix metallopeptidase 17)
- Mstn (myostatin)
- Mtcl1 (microtubule crosslinking factor 1)
- Mustn1 (musculoskeletal, embryonic nuclear protein 1)
- Mybpc1 (myosin binding protein C, slow-type)
- Myh1 (myosin, heavy polypeptide 1, skeletal muscle, adult)
- Myh2 (myosin, heavy polypeptide 2, skeletal muscle, adult)
- Myh3 (myosin, heavy polypeptide 3, skeletal muscle, embryonic)
- Myh4 (myosin, heavy polypeptide 4, skeletal muscle)
- Myh7b (myosin, heavy chain 7B, cardiac muscle, beta)
- Myl1 (myosin, light polypeptide 1)
- Myl3 (myosin, light polypeptide 3)
- Myl4 (myosin, light polypeptide 4)
- Mymx (myomixer, myoblast fusion factor)
- Myo18a (myosin XVIIIA)
- Myog (myogenin)
- Myom2 (myomesin 2)
- Ncam1 (neural cell adhesion molecule 1)
- Nedd4l (neural precursor cell expressed, developmentally down-regulated gene 4-like)
- Nnt (nicotinamide nucleotide transhydrogenase)
- Npnt (nephronectin)
- Nrk (Nik related kinase)
- Obscn (obscurin, cytoskeletal calmodulin and titin-interacting RhoGEF)
- Odr4 (odr4 GPCR localization factor homolog)
- Pacs2 (phosphofurin acidic cluster sorting protein 2)
- Parm1 (prostate androgen-regulated mucin-like protein 1)
- Pax7 (paired box 7)
- Pdgfa (platelet derived growth factor, alpha)
- Pelo (pelota mRNA surveillance and ribosome rescue factor)
- Phex (phosphate regulating endopeptidase homolog, X-linked)
- Phlda1 (pleckstrin homology like domain, family A, member 1)
- Pip5k1c (phosphatidylinositol-4-phosphate 5-kinase, type 1 gamma)
- Pnma8b (PNMA family member 8B)
- Popdc2 (popeye domain containing 2)
- Ppfia4 (protein tyrosine phosphatase, receptor type, f polypeptide (PTPRF), interacting protein (liprin), alpha 4)
- Ppm1l (protein phosphatase 1 (formerly 2C)-like)
- Ppp1r9a (protein phosphatase 1, regulatory subunit 9A)
- Prr32 (proline rich 32)
- Prune2 (prune homolog 2)
- Psd (pleckstrin and Sec7 domain containing)
- Pygm (muscle glycogen phosphorylase)
- Ralgps2 (Ral GEF with PH domain and SH3 binding motif 2)
- Rbm20 (RNA binding motif protein 20)
- Rps27l (ribosomal protein S27-like)
- Rspry1 (ring finger and SPRY domain containing 1)
- Rtl1 (retrotransposon Gaglike 1)
- Rtl3 (retrotransposon Gag like 3)
- Ryr1 (ryanodine receptor 1, skeletal muscle)
- Scn3b (sodium channel, voltage-gated, type III, beta)
- Skil (SKI-like proto-oncogene)
- Smpx (small muscle protein, X-linked)
- Synpo2l (synaptopodin 2-like)
- Tbc1d8 (TBC1 domain family, member 8)
- Tceal3 (transcription elongation factor A (SII)-like 3)
- Thbs4 (thrombospondin 4)
- Tmem14c (transmembrane protein 14C)
- Tmtc2 (transmembrane and tetratricopeptide repeat containing 2)
- Tnnc2 (troponin C2, fast)
- Tnnt1 (troponin T1, skeletal, slow)
- Tnnt2 (troponin T2, cardiac)
- Tnnt3 (troponin T3, skeletal, fast)
- Traf3ip3 (TRAF3 interacting protein 3)
- Tspan9 (tetraspanin 9)
- Ttn (titin)
- Ufsp1 (UFM1-specific peptidase 1)
- Uqcrh (ubiquinol-cytochrome c reductase hinge protein)
- Wdpcp (WD repeat containing planar cell polarity effector)
- Zdbf2 (zinc finger, DBF-type containing 2)
- Zeb1 (zinc finger E-box binding homeobox 1)

Structure: forelimb musculature
Identifier: EMAPA:32624
Parent terms: part of forelimb; part of limb musculature
Child terms with annotated genes: forelimb muscle (144)
